microRNA set: RP1-27K12.4
Species: Homo sapiens
Database: miEAA, NPInter mature

microRNAs (8):
hsa-miR-141-3p, hsa-miR-185-3p, hsa-miR-190a-5p, hsa-miR-190b-5p, hsa-miR-452-3p, hsa-miR-4676-3p, hsa-miR-502-5p, hsa-miR-892c-3p
